Curated Gene Ontology annotations of one organism
Evidence codes: ISS sequence or structural similarity

nitrite reductase activity (molecular function, GO:0098809)
- MB (Myoglobin): enables, ISS

oxygen carrier activity (molecular function, GO:0005344)
- MB: enables, ISS

peroxidase activity (molecular function, GO:0004601)
- MB: enables, ISS

sarcoplasm (cellular component, GO:0016528)
- MB: located in, ISS

removal of superoxide radicals (biological process, GO:0019430)
- MB: involved in, ISS

Organism: Otocyon megalotis
